# SNX13

Organism: Homo sapiens
Source: miEAA, miRTarBase mature

microRNAs (8):
- hsa-miR-1226-3p
- hsa-miR-122b-3p
- hsa-miR-124-3p
- hsa-miR-136-5p
- hsa-miR-192-5p
- hsa-miR-21-3p
- hsa-miR-215-5p
- hsa-miR-506-3p
